hydroxymethylbilane synthase activity
Canis lupus familiaris, Gene Ontology annotations

Catalysis of the reaction: H2O + 4 porphobilinogen = hydroxymethylbilane + 4 NH4.

Identifier: GO:0004418
Parent terms: is a transferase activity, transferring alkyl or aryl (other than methyl) groups
Aspect: molecular function
Evidence codes: IBA biological aspect of ancestor; IEA electronic annotation

Genes annotated directly (1):
- HMBS (hydroxymethylbilane synthase): enables, IEA; IBA
